# skeletal muscle satellite cell

Organism: Danio rerio
Source: ZFIN single-gene phenotypes, by affected structure or process
Aspect: zebrafish anatomy

An elongated, spindle-shaped, quiescent myoblast lying in close contact with adult skeletal muscle. They are thought to play a role in muscle repair and regeneration.

Genes whose perturbation gives this phenotype (3):
- ripply1 (ripply transcriptional repressor 1): (mislocalised) i233Tg + MO1-ripply1 ZDB-PUB-180927-10
- fhl1a (four and a half LIM domains 1a): (decreased amount) AB + MO1-fhl1a + MO2-fhl1a ZDB-PUB-180310-7
- mymk (myomaker, myoblast fusion factor): (increased amount) mymk<oz17/oz17> ZDB-PUB-200403-48

Identifier: ZFA:0009272
Synonyms: skeletal muscle satellite cells
Parent terms: is a skeletal muscle myoblast
